# mating type switching: abnormal

Organism: Saccharomyces cerevisiae S288C
Source: Saccharomyces Genome Database phenotype annotations

Conversion of a cell of one mating type to a different mating type.

Genes whose perturbation gives this phenotype (1):
- FKH1 (forkhead family transcription factor FKH1): null, classical genetics, donor preference altered with a reduction in the of HML in MATa strains from ~81% in wildtype to les PMID:12183363
